Organism: Caenorhabditis elegans
Source: WormEnrichr library Phenotypes WormBase 2018
Set type: genes associated with a phenotype

Genes (30):
- arp-6 (Actin-like protein C08B11.6)
- C08B11.9 (uncharacterized protein)
- cfim-1 (Cleavage and polyadenylation specificity factor subunit 5)
- cfp-1 (CXXC-type zinc finger protein 1)
- cth-2 (Putative cystathionine gamma-lyase 2)
- dcr-1 (Death-promoting deoxyribonuclease)
- drh-1 (Helicase ATP-binding domain-containing protein;RNA helicase)
- ekl-1 (Tudor domain-containing protein)
- gld-1 (Female germline-specific tumor suppressor gld-1)
- gtbp-1 (Ras GTPase-activating protein-binding protein gtbp-1)
- hda-3 (Histone deacetylase)
- his-24 (Histone 24)
- hpl-2 (Chromobox protein homolog hpl-2)
- K08F4.3 (Translocon-associated protein subunit beta)
- M03C11.3 (PH domain-containing protein)
- mes-4 (Histone-lysine N-methyltransferase mes-4)
- mrg-1 (Mortality factor related protein 1)
- mut-15 (MUTator)
- mut-16 (MUTator)
- mut-7 (Exonuclease mut-7)
- rde-8 (RNase NYN domain-containing protein)
- rnp-2 (RRM domain-containing protein)
- slc-25A42 (Mitochondrial coenzyme A transporter SLC25A42)
- sumv-2 (Protein sumv-2)
- tceb-3 (Transcription elongation factor B polypeptide 3)
- tcer-1 (Transcription elongation regulator 1;WW domain-containing protein)
- usp-48 (Ubiquitin carboxyl-terminal hydrolase usp-48)
- ZK1127.3 (EAF7 family protein)
- ZK1127.4 (Protein BCCIP homolog)
- ZK1127.6 (pseudo)

Gene list: germline transgene silencing variant WBPhenotype:0001594
